# CDK14 (cyclin dependent kinase 14)

Organism: Homo sapiens
Source: KEA3, ARCHS4.coexp library
Content: genes co-expressed with the kinase across public RNA-seq samples

Co-expressed genes (300):
ABAT, ABI2, ABR, ADAM11, ADAM22, ADAM23, ADCY1, ADGRB2, ADGRB3, ADGRL1, ADGRL3, AGAP1, AK5, AKAP11, AKT3, ANK2, APBA1, APBB1, APLP1, APP, ARHGAP21, ARHGAP32, ARHGAP35, ARHGEF25, ARHGEF9,
ARNT2, ASPNAT, ATP1A3, ATP2B2, ATP2B3, ATP8A1, ATP9A, ATRNL1, B3GAT1, BRSK1, BRSK2, BSN, CA11, CACNA2D1, CACNB4, CACNG7, CADM2, CADM3, CADM4, CALM1, CALM3, CAMK2A, CAMK2B, CAMK2N1, CAMKK2,
CAMSAP2, CCDC85A, CDK5R1, CDK5R2, CELF3, CEND1, CHL1, CHN1, CLASP2, CLCN4, CLIP3, CLSTN1, CLSTN3, CLVS2, CNKSR2, CNTN1, CNTNAP1, CORO2B, CPLX1, CPLX2, CREG2, CSRNP3, CTIF, CTNNA2, CTNND2,
DCLK1, DCLK2, DCTN1, DIRAS1, DIRAS2, DKK3, DLG2, DLG4, DLGAP1, DNAJB2, DNAJC6, DNM1, DNM3, DOCK3, DOK6, DYNC1I1, DYNLL2, ENC1, ENO2, EPB41L1, EPB41L3, FAIM2, FAM131B, FAM168A, FAM219A,
FRMPD4, FUT9, GABBR1, GABBR2, GABRA1, GABRA4, GABRB2, GABRD, GABRG2, GAS7, GDI1, GNAO1, GNB1, GPR158, GRIN1, GRIN2A, GRIN2B, GRM5, GSK3B, GUCY1A2, HPCAL4, HSPA12A, IDS, INPP5F, IQSEC3,
ITPR1, JPH4, KALRN, KBTBD11, KCNA1, KCNA2, KCNC1, KCNC2, KCNJ4, KCNJ9, KCNMA1, KCNQ2, KCNQ5, KCNS2, KIAA0513, KIAA1549L, KIF1A, KIF1B, KIF3C, KIF5A, KIF5C, KNDC1, LGI3, LONRF2, LRP1B,
LRRC4B, LYNX1, MAP1A, MAP2, MAPK10, MAPK8IP1, MAPK8IP2, MAPRE3, MAPT, MEF2C, MGAT3, MPPED1, MTURN, MYO5A, NAP1L2, NAP1L5, NAPB, NCAM1, NCDN, NCS1, NDFIP1, NDRG4, NFASC, NGEF, NLK,
NMNAT2, NPTN, NRCAM, NRGN, NRXN2, NSF, NSG2, NTRK2, NYAP1, OLFM1, OPCML, PACSIN1, PAFAH1B1, PAX5, PDZD4, PEX5L, PHF24, PHYHIP, PI4KA, PIANP, PIP4K2B, PIP5K1C, PJA2, PKD1, PLCB1,
PNMA2, PNMA3, PNMA8A, PNMA8B, PPFIA2, PPFIA3, PPFIA4, PPM1L, PPP2R2C, PPP3CB, PPP3R1, PREPL, PRKAR1B, PRKCB, PRKCE, PRRT2, PSD3, PTPRD, QKI, RAB3A, RAB3C, RAB6B, RAP2A, RAPGEF4, RAPGEF5,
RASGRF1, RBFOX1, RBFOX2, RGS7BP, RIMS1, RIMS3, RPH3A, RTN3, RTN4, RUFY3, RUNDC3A, SCAMP5, SCN2A, SCN2B, SCN8A, SCRN1, SEPTIN3, SEPTIN5, SERINC1, SH3GL2, SHC3, SLC12A5, SLC17A7, SLC2A13, SLC4A10,
SLC6A17, SLC8A1, SLC8A2, SMIM10L2A, SMIM10L2B, SNAP25, SNAP91, SNCB, SNPH, SORT1, SPTAN1, SPTBN1, SPTBN2, ST8SIA3, STMN3, STOX2, STX1B, STXBP1, STXBP5L, SULT4A1, SV2A, SV2B, SYN1, SYN2, SYNGR1,
SYP, SYT1, SYT11, TAFA5, TEF, TENM3, THRA, THY1, TMEM151B, TMEM178B, TMEM59L, TMOD2, TPPP, TRIM2, TTBK1, UNC13A, UNC5A, VAMP2, VSNL1, WASF3, WDFY3, YWHAG, YWHAH, ZBTB18, ZNF365
